Transcriptional regulation of pluripotent stem cells
Homo sapiens, Harmonizome dataset Reactome Pathways 2024

Link: https://reactome.org/PathwayBrowser/#/R-HSA-452723
Set type: pathway
Association: protein-pathway associations from curated pathways
Measurement: association by literature curation

Genes (30):
SALL1, ZIC3, EOMES, SMAD2, DKK1, SOX2, POU5F1, SMAD4, STAT3, HHEX, DPPA4, FGF2, CRIPTO, SALL4, NR6A1, LIN28A, GSC, PBX1, CDX2, ZSCAN10, HIF3A, TSC22D1, EPHA1, GATA6, FOXP1,
NANOG, FOXD3, KLF4, PRDM14, NR5A1
